Gad1 (glutamate decarboxylase 1)
Mus musculus, ChIP-Atlas target genes

Method: ChIP-seq peaks within 1 kb of the transcription start site, averaged over public experiments; at most 1,000 genes are listed

Genes ranked by mean peak score (632):
Amdhd2, Mthfr, Clcn6, Neurl2, Ctsa, Zmym6, Washc2, Dvl2, Hexa, Lamp1, Mfsd1, Nagpa, Atp6v0b, Ilf3, Slc36a1, Cln3, Vps33a, Bax, Hoxb7, Osgep, Apex1, Efna3, Hoxc13, Gba1, Mcoln1,
Hoxa7, Cds2, Cdk4, Tomt, Lamtor1, Marchf8, Dpp7, Ube2b, Scamp3, Rad9a, Bloc1s1, Slc35a5, Atg3, Hnrnph2, Gla, Zfp507, Clcn7, Atp6v1h, Slc38a7, Med28, Wdr81, Commd4, Oasl1, Igf2r, Mtdh,
Wwp2, Stmn1, Washc5, Nsmce2, Cep162, Atp6v0d1, Hps1, Gpr19, Nudt9, Ankrd12, Trmo, Rmnd1, Dcph1, Cuta, Asmt, Morc2a, Sgo1, Rpusd4, Sir2l1, Vps11, Sumf1, Pip4p1, Retreg2, Cnppd1, Rragc,
Ube2q1, Commd9, Atxn3, Nup188, Dolk, Dhx35, Uvrag, Spns1, Aldh3a2, Rmc1, Eif4g1, Armc9, Rnasek, Orai2, Tnpo2, AW549877, Atp6v1c1, Hps5, Gtf2h1, Ptprs, Zfp292, Sae1, Tcn2, Sgta, Lztfl1,
Grn, Vmn2r4, Tpp1, Hook2, Shpk, Ctns, Kdm4c, Tbcel, Wbp2, Eftud2, Dnaaf19, Rcbtb1, Ccnyl1, Gabarap, Arhgap12, Pepd, Ciart, Aldh3b1, Ip6k1, Naa40, Ubxn1, Dyrk1a, Slc35b2, Ap5z1, Zbtb40,
Commd8, Cfap74, Ctsd, Depdc1b, Nptn, Aars1, Napa, Dnajc8, Atp5if1, Ubn1, Glyr1, Alkbh7, Med13, Serf2, Crebrf, Zfp207, Thrap3, Nrdc, Galt, Cd164, Slc49a4, Supv3l1, Cdk20, Dctn4, Gnpda1,
Snrpa, BC024978, Wdr62, Gns, Trip6, Hmgcl, Cops7a, Naglu, Eif4e, Rragb, Pycr2, Srsf2, Mfsd11, Dyrk1b, Prkcsh, Odad3, Tmem126b, Pias4, Trappc8, Tmc6, Ubap2, Gcat, Snx8, Trappc6a, Qtrt1,
Bloc1s3, Slc20a1, Spring1, Rnft2, Akap11, Sec11c, Arl2, Fbh1, Ankrd16, Zfyve26, Rad51b, Wdr19, Prpf39, Ttc21a, Gorasp1, Phc2, Ptbp1, Map3k12, Akap19, Eif5a2, Pfkfb2, Hmox1, Slc12a6, Rad50, Dohh,
Eef2, Slc37a3, Vps50, Abhd17b, 1110059E24Rik, Vps26a, Rpl19, Camk2d, Dusp3, Ten1, Acox1, Kat5, Rbm19, C87436, Slc61a1, Metap1d, Zswim4, Ahcyl2, Mrpl2, Klc4, Apc, Tmem258, Fen1, Tbc1d13, Stx4a,
Stk4, Esr2, Tnrc6b, Supt16, Intu, Rpl23, Adissp, Ubap2l, Ltap1, Mien1, Laptm4b, Eif2s2, Rab21, 6430548M08Rik, Mrpl27, Eme1, Togaram1, Klhl28, Dhx32, Actn2, Oser1, Sde2, Tdg, Gtf2f1, Slc25a44,
Selplg, Slc25a46, Zfp944, Zfp758, Ddx5, Cep95, Khsrp, Exoc1, Magt1, Rab5a, Phc3, Calr, Gga2, G6pc3, Atf4, Snx32, Spryd4, Mlx, Zfp747l1, Ubtd1, Mms19, D430019H16Rik, Dnase2a, Top3a, Smcr8,
Tef, Aldh1l2, Ddx39b, Zfp943, Zfp942, Rab3il1, Rab24, Prelid1, Mapre2, Vps16, Pced1a, Tnfsf13b, Pmf1, Chchd3, Cipc, Hoxc5, Sec23ip, Pbxip1, Mapre1, Hacl2, Zfp747, Sppl3, Sec62, Rbm15b, Hbq1a,
Prrc2c, Tnfaip3, Gaa, Tasp1, Srebf1, Sgsm1, Tor1aip2, H2-DMa, Eif1, Brd2, Cyth3, Nfatc3, Shmt1, Nsd1, Trpm7, Immt, Clcn4, Cyba, Tmem144, Mpv17, Stx6, Tmem19, Fuca2, Gnb2, Eif2s1,
Atp6v1d, Ythdf1, Hmgn2, Myl12a, Foxred2, Slc25a32, Dcaf13, Tex10, Kidins220, Tom1l2, Mfap2, Drc3, Rab11fip1, Ybx2, Vgf, Cpt1a, Selenoh, Cd63, Dnajb9, Anxa6, Pdcd2l, Hapstr1, Reep3, Bbc3, Dnajc13,
Gpx1, Rps28, Ndufa7, Cetn3, Tppp, Sack1g, Nudcd3, Ndel1, Trmt10a, Mttp, Alg1, Shc2, Pi4k2a, Ddt, Cul5, Dnph1, Vac14, Mrps18c, Herpud2, Helq, Natd1, Tbccd1, Lnpk, Laptm4a, Epg5,
Dnajb11, Zfp459, Rabep1, Brat1, Git2, Rcan1, Ammecr1l, Atosa, Bcas2, Atg14, Espl1, Pard6a, Gbx2, Acd, Tceal1, Wee1, Usp28, Egfl7, Chaf1a, Mt2, Nup50, Lipo3, Glmp, Stag3, Gpc2,
Get3, Fam178b, Ogfod2, Gtf2a1, Tmppe, Hoxd10, Atp6v0e, Sspn, Agtrap, Brox, Aida, Gpatch3, Efcab12, Topors, Tzmp1, Msh4, Zbtb8os, Rbbp4, Mul1, Ric1, C1qtnf6, Ppp1r3b, Dpm2, Osbpl1a, Zfp871,
Ube4b, Ticam2, Impact, Prpf3, Tmem134, Lonp1, Catsperd, Aip, Vgll4, Socs2, Plcg2, Pdcd6ip, Serac1, Gtf2h5, Ccdc9, Zc3h4, Tnrc6c, Slc16a13, Sirt6, B3gat3, Ttll11, Kdm6a, Mydgf, Hnrnpm, Trub2,
Rspry1, Psme3ip1, Dgka, Irf9, Fis1, Cep63, Anapc13, Zfp512, Dusp7, Ralb, Prss38, Pak1ip1, Gmfb, Trim25, Rpp38, Atp6v1f, Lamtor4, Coa7, Sema6b, Rusc1, Pip5k1a, Map10, Lrrc9, Btbd8, Mcm2,
Nrip3, Glrx2, Zc3h11a, Zbed6, Cfdp1, Hoxa1, Esrp2, Rtf2, Tceal8, Fam174c, Cyp27a1, Ccdc91, Nsd3, Relb, Zfp820, Rnls, Cpeb4, Npm1, Ddx39a, Spred3, Septin2, Hdlbp, Faf1, Fadd, Ccdc150,
Ccar1, Hoxb4, Msantd4, Numb, Nfx1, Hoxd1, Chit1, Tmem181a, Dlg1, Poglut3, Gapdh, Ctsb, Abca8b, Taf6l, Crebzf, Wdr4, Tmed10, Sfmbt1, Hdac5, Gucy1a2, Fbxo33, E2f1, Zfp995, Lin52, Aldh6a1,
Zfp318, Tmem186, Qki, Pmm2, Brdt, Spata31e2, Set, Urgcp, Stk31, Sema4b, Ints6, F3, Uros, Tbc1d20, Smndc1, Slc43a1, Rnf181, Neurl1a, Lamtor5, Imp4, Hmgn1, Vma22, Cacul1, Bccip, Zfp455,
Utp18, Synrg, Rufy1, Pltp, Nek2, Mtch1, Mbtd1, Hsd17b7, Dennd6a, Dynlt2b, Slc12a7, Ppm1a, Mrpl36, Degs1, Bbs7, Cstb, Rchy1, Neu1, Smyd4, Rpa1, Napepld, Lrig2, Kat7, Gata5, Ccdc22,
Urod, Ubxn4, Tom1, St6galnac3, Prmt3, Ogdhl, Nme6, Hectd3, Fbxl2, Acsf2, Zfp933, Zmynd12, Trmt9b, Ppcs, Gdpgp1, Cib1, Actg1, Vps35l, Pcm1, Bcl6, Slc35f6, Mief2, Lypd1, Lsm4, Chic1,
Atf6b, Nop2, Lactb2, Sfi1, Renbp, Pcx, Gramd2b, Usp9x, Lhfpl7, Snn, Orc4, Mbd5, Klhl22, Dnajc16, Rrn3, Plekhm1, Xrra1, Spcs2, Slc43a2, Sdf4, Osbpl8, B3galt6, Slc31a2, Gm5148, Slc35e4,
Dsn1, Atf7ip, Taf8, Il1r2, Pdcd2, Rab3gap2, Rab31
